# chromosome attachment to the nuclear envelope

Organism: Caenorhabditis elegans
Source: Gene Ontology annotations
Aspect: biological process
Evidence codes: IBA biological aspect of ancestor; IEA electronic annotation; IMP mutant phenotype

The process in which chromatin is anchored to the nuclear envelope.

Genes annotated directly (5):
- mrg-1 (Mortality factor related protein 1): involved in, IMP PMID:31118512
- cec-8 (Chromo domain-containing protein): involved in, IEA; IBA
- cec-5 (Chromo domain-containing protein): involved in, IEA; IBA
- H04D03.2 (DUF1330 domain-containing protein;PHD-type domain-containing protein): involved in, IEA; IBA
- cec-4 (Chromo domain-containing protein cec-4): involved in, IMP (happens during WBls:0000003) PMID:26607792; IEA; IBA

Identifier: GO:0097240
Parent terms: is a cell cycle process; is a chromosome localization
